Insulin IGF pathway-protein kinase B signaling cascade
Rattus norvegicus, PANTHER Pathway, Enrichment Map gene sets

Identifier: P00033
Note: members projected from human orthologs

Genes (19):
- Gsk3b (glycogen synthase kinase 3 beta)
- Pten (phosphatase and tensin homolog)
- Igf1 (insulin-like growth factor 1)
- Insrr (insulin receptor-related receptor)
- Gsk3a (glycogen synthase kinase 3 alpha)
- Igf2r (insulin-like growth factor 2 receptor)
- Igf2 (insulin-like growth factor 2)
- Tsc1 (TSC complex subunit 1)
- Mdm4 (MDM4 regulator of p53)
- Foxo1 (forkhead box O1)
- Pdpk1 (3-phosphoinositide dependent protein kinase-1)
- Insr (insulin receptor)
- Irs2 (insulin receptor substrate 2)
- Igf1r (insulin-like growth factor 1 receptor)
- Foxo3 (forkhead box O3)
- Tsc2 (TSC complex subunit 2)
- Ins2 (insulin 2)
- Irs1 (insulin receptor substrate 1)
- Mdm2 (MDM2 proto-oncogene)
